# choline:sodium symporter activity

Organism: Drosophila melanogaster
Source: Gene Ontology annotations
Aspect: molecular function
Evidence codes: IBA biological aspect of ancestor

Enables the transfer of a solute or solutes from one side of a membrane to the other according to the reaction: choline(out) + Na+(out) = choline(in) + Na+(in).

Genes annotated directly (1):
- ChT (Choline transporter): enables, IBA

Identifier: GO:0005307
Synonyms: sodium/choline symporter activity
Parent terms: is a choline transmembrane transporter activity; is a solute:sodium symporter activity
